Organism: Homo sapiens
Source: miEAA, NPInter mature

microRNAs (41):
hsa-miR-802, hsa-miR-379-3p, hsa-miR-616-3p, hsa-miR-3148, hsa-miR-181d-5p, hsa-miR-548d-3p, hsa-miR-548n, hsa-miR-373-3p, hsa-miR-4262, hsa-miR-30d-3p, hsa-miR-548b-3p, hsa-miR-466, hsa-miR-181b-5p, hsa-miR-548i, hsa-miR-377-3p, hsa-miR-548c-3p, hsa-miR-548a-5p, hsa-miR-181a-3p, hsa-miR-424-3p, hsa-miR-297, hsa-miR-30c-1-3p, hsa-miR-548j-5p, hsa-miR-603, hsa-miR-30a-3p, hsa-miR-548h-5p,
hsa-miR-493-3p, hsa-miR-411-3p, hsa-miR-30b-3p, hsa-miR-342-3p, hsa-miR-597-5p, hsa-miR-608, hsa-miR-329-3p, hsa-miR-181c-3p, hsa-miR-203a-3p, hsa-miR-559, hsa-miR-548w, hsa-miR-30e-3p, hsa-miR-592, hsa-miR-362-3p, hsa-miR-551b-3p, hsa-miR-609

microRNA set: PDE6D
